GO term: response to prostaglandin E
Species: Canis lupus familiaris
Database: Gene Ontology annotations
Description: Any process that results in a change in state or activity of a cell or an organism (in terms of movement, secretion, enzyme production, gene expression, etc.) as a result of a prostagladin E stimulus.
Identifier: GO:0034695
Synonyms: response to prostaglandin E stimulus
Parent terms: is a response to prostaglandin; is a response to alcohol; is a response to ketone
Child terms with annotated genes: cellular response to prostaglandin E stimulus (8)
Aspect: biological process
Evidence codes: IEA electronic annotation

Genes annotated directly: involved in, IEA (4):
- GNAI1 (G protein subunit alpha i1)
- GNAQ (G protein subunit alpha q)
- SCN11A (sodium voltage-gated channel alpha subunit 11)
- TGFBR3 (transforming growth factor beta receptor 3)

Further genes annotated to more specific terms (8):
SFRP1, ADCY6, AKAP8, CCR7, CCL19, PTGER2, PTGER4, CCL21
